Organism: Homo sapiens
Source: Gene Ontology annotations
Aspect: biological process
Evidence codes: IBA biological aspect of ancestor; IEA electronic annotation; IMP mutant phenotype; ISS sequence or structural similarity

Genes annotated directly (3):
- CCNB1 (cyclin B1): involved in, IMP PMID:18195732
- RCC2 (regulator of chromosome condensation 2): involved in, IMP PMID:12919680; IBA
- SIRT2 (sirtuin 2): involved in, ISS; IEA

Further genes annotated to more specific terms (8):
AURKB, BECN1, BIRC5, CDCA8, HNRNPU, INCENP, KAT2B, KAT5

GO term: positive regulation of attachment of spindle microtubules to kinetochore
Any process that activates or increases the frequency, rate or extent of the attachment of spindle microtubules to the kinetochore.
Identifier: GO:0051987
Synonyms: up regulation of attachment of spindle microtubules to kinetochore; up-regulation of attachment of spindle microtubules to kinetochore; upregulation of attachment of spindle microtubules to kinetochore
Parent terms: is a positive regulation of chromosome segregation; is a regulation of attachment of spindle microtubules to kinetochore
Regulates: positively regulates attachment of spindle microtubules to kinetochore
Child terms with annotated genes: positive regulation of attachment of mitotic spindle microtubules to kinetochore (8)
